Set: ldoc1
Organism: Homo sapiens
Source: Harmonizome dataset GeneRIF Biological Term Annotations
Set type: biological term
Association: gene-biological term associations from literature-supported statements describing functions of genes
Measurement: association by literature curation
leucine zipper, down-regulated in cancer 1. The protein encoded by this gene contains a leucine zipper-like motif and a proline-rich region that shares marked similarity with an SH3-binding domain. The protein localizes to the nucleus and is down-regulated in some cancer cell lines. It is thought to regulate the transcriptional response mediated by the nuclear factor kappa B (NF-kappaB). The gene has been proposed as a tumor suppressor gene whose protein product may have an important role in the development and/or progression of some cancers. [provided by RefSeq, Jul 2008] (NCBI Entrez Gene Database, 23641)

Genes (4):
MZF1, LDOC1, PARP1, BEX1
